Organism: Homo sapiens
Source: GenCC gene-disease validity submissions

Genes (1):
- HSPB8 (heat shock protein family B (small) member 8): strong (autosomal dominant, PanelApp Australia) PMID:15122253 PMID:26718575

Disease: myopathy, myofibrillar, 13, with rimmed vacuoles
Identifier: MONDO:0976133
